Organism: Homo sapiens
Source: DSigDB
Evidence: text mining of abstracts

Genes named with it (11):
- ABR (ABR activator of RhoGEF and GTPase): PMID 22381017, 20094753, 24032567, 21493303, 21625081
- ATP8A2 (ATPase phospholipid transporting 8A2): PMID 23453494, 24898824, 21437010, 23129050, 25015528
- AURKB (aurora kinase B): PMID 22195561, 22195561, 22957725, 24848109, 22649658, 22649658
- DENND2B (DENN domain containing 2B): PMID 21220529, 23083127, 23425780, 24973319, 21050425
- KSR1 (kinase suppressor of ras 1): PMID 25010726, 23503095, 21854804, 22096603, 22081548, 20668410
- PHETA1 (PH domain containing endocytic trafficking adaptor 1): PMID 21984462, 23898996, 23611355, 23315267, 24068284
- SGPL1 (sphingosine-1-phosphate lyase 1): PMID 20116368, 20094753, 21624253, 24313209, 22977707
- SLC7A1 (solute carrier family 7 member 1): PMID 23079765, 21059402, 22948873, 21237291, 23804282, 23916388
- SLC9A6 (solute carrier family 9 member A6): PMID 24714192, 19732954, 23624708, 21220529, 25078407, 19833783
- STX2 (syntaxin 2): PMID 24120399, 24393167, 23350641, 23350641, 22391549, 24743858
- SUMF2 (sulfatase modifying factor 2): PMID 21447518, 19995930, 21292856, 21795818, 21061061, 20348087

Compound: Kanamycin sulphate
